Organism: Homo sapiens
Source: miEAA, NPInter mature

microRNAs (57):
- hsa-miR-892c-3p
- hsa-miR-188-3p
- hsa-miR-7-1-3p
- hsa-miR-4317
- hsa-miR-106b-3p
- hsa-miR-455-3p
- hsa-miR-106a-3p
- hsa-miR-338-3p
- hsa-miR-510-5p
- hsa-miR-17-3p
- hsa-miR-136-3p
- hsa-miR-519d-3p
- hsa-miR-759
- hsa-miR-3135a
- hsa-miR-20a-3p
- hsa-miR-93-3p
- hsa-miR-519b-3p
- hsa-miR-30e-3p
- hsa-miR-16-2-3p
- hsa-miR-421
- hsa-miR-192-3p
- hsa-miR-6866-3p
- hsa-miR-3187-3p
- hsa-miR-500a-3p
- hsa-miR-148a-3p
- hsa-miR-30d-3p
- hsa-miR-204-3p
- hsa-miR-198
- hsa-miR-217-5p
- hsa-miR-526b-3p
- hsa-miR-30a-3p
- hsa-miR-215-5p
- hsa-miR-769-3p
- hsa-miR-1976
- hsa-miR-27b-3p
- hsa-miR-1305
- hsa-miR-520e-3p
- hsa-miR-507
- hsa-miR-1914-3p
- hsa-miR-211-3p
- hsa-miR-181a-3p
- hsa-miR-665
- hsa-miR-557
- hsa-miR-3118
- hsa-miR-20b-3p
- hsa-miR-205-3p
- hsa-miR-544a
- hsa-miR-148b-3p
- hsa-miR-660-5p
- hsa-miR-361-3p
- hsa-miR-519c-3p
- hsa-miR-2054
- hsa-miR-29a-3p
- hsa-miR-195-3p
- hsa-miR-143-3p
- hsa-miR-519a-3p
- hsa-miR-545-3p

microRNA set: ARL1
